glycogen degradation II
Mus musculus, MouseCyc, ConsensusPathDB

Genes (10):
ENSMUSG00000106877, Pgm2l1, Pgm3, Pygb, Pygm, Pgm2, Pgm5, Pygl, ENSMUSG00000116466, Pgm1
